Organism: Homo sapiens
Source: GenCC gene-disease validity submissions

Genes (1):
- PCSK1 (proprotein convertase subtilisin/kexin type 1): definitive (autosomal recessive, Ambry Genetics); strong (autosomal recessive, Genomics England PanelApp); strong (autosomal recessive, Labcorp Genetics (formerly Invitae)) PMID:23562752 PMID:23800642; supportive (autosomal recessive, Orphanet) PMID:9207799 PMID:17595246; 1 more

Disease: obesity due to prohormone convertase I deficiency
Identifier: MONDO:0010961
